# REPAGLINIDE

Organism: Homo sapiens
Source: Enrichr library DGIdb Drug Targets 2024
Set type: protein targets of a drug or compound
Resource: https://dgidb.org/

Genes (11):
ABCC8 AR CYP3A4 IGF2BP2 KCNJ11 KCNQ1 NEUROD1 NOS1AP NR1I2 SLC30A8 TCF7L2
